Set: PMC5711888 F3
Species: Homo sapiens
Database: Enrichr library PFOCR Pathways 2023
Study: PMC5711888
Set type: genes read from a pathway figure of a published paper
Resource: https://pfocr.wikipathways.org/

Genes (18):
BMP10, HEY1, KLF2, LEF1, NRARP, NRP1, PECAM1, SMAD1, SMAD2, SMAD6, SRC, STAT3, TGFB1, VEGFA, VEGFC, VEGFD, WNT5A, WNT7A
